Gene list: hsa-miR-633
Species: Homo sapiens
Database: Harmonizome dataset TargetScan Predicted Nonconserved microRNA Targets
Description: microRNA 633. microRNAs (miRNAs) are short (20-24 nt) non-coding RNAs that are involved in post-transcriptional regulation of gene expression in multicellular organisms by affecting both the stability and translation of mRNAs. miRNAs are transcribed by RNA polymerase II as part of capped and polyadenylated primary transcripts (pri-miRNAs) that can be either protein-coding or non-coding. The primary transcript is cleaved by the Drosha ribonuclease III enzyme to produce an approximately 70-nt stem-loop precursor miRNA (pre-miRNA), which is further cleaved by the cytoplasmic Dicer ribonuclease to generate the mature miRNA and antisense miRNA star (miRNA*) products. The mature miRNA is incorporated into a RNA-induced silencing complex (RISC), which recognizes target mRNAs through imperfect base pairing with the miRNA and most commonly results in translational inhibition or destabilization of the target mRNA. The RefSeq represents the predicted microRNA stem-loop. [provided by RefSeq, Sep 2009] (NCBI Entrez Gene Database, 693218)
Link: http://www.targetscan.org/cgi-bin/targetscan/vert_70/targetscan.cgi?mirg=hsa-miR-633
Set type: microRNA
Association: target gene-microRNA associations predicted using nonconserved miRNA seed sequences
Measurement: association by computational motif search

Genes (363):
TRIM49D2, UBE2N, BPNT1, BUB3, SLC35D3, ESF1, NUP62CL, TLDC2, NET1, FBXL12, CP, INTS13, CIART, TRIM48, TRIM49, IFNA21, COL5A2, SPARCL1, SLCO2A1, PHF19, TRIM49C, ITM2B, ARFGEF2, PRUNE1, XRRA1,
LOC728819, MYLIP, TOP3B, EIF2AK2, AMIGO2, DNAI7, UTS2B, NDNF, SELENOP, AK3, BANK1, ZNF829, C1GALT1C1, FSD1L, TANC1, PIGK, ILF2, CHST7, FAM24B, MRPS30, OSGIN2, BCCIP, CPS1, GPR137C, SPIN3,
HEBP2, SPDL1, FRMD5, ZHX1, CTNNA1, DYNC1LI1, TFG, ASCC3, AP3S1, TTC17, GALK2, NRCAM, HCCS, SAP30, FAXC, NDUFB4, SRSF12, EPS15, TOP1MT, COX11, HPGD, TRIM34, ECHDC1, ATP2C1, APPBP2,
HEPACAM2, FUCA1, RFK, EID3, ZNF396, COCH, FBXO4, GABARAPL2, SLC35A5, OR2L13, RTL8A, KLRG1, POLR3G, ERO1B, TRIM6-TRIM34, HK2, EXD1, MYLK3, FASTKD2, LIG4, APPL1, EIF2S1, FAM171A1, RIF1, MCF2L2,
STOX1, IVNS1ABP, F5, ARFIP2, EPB41L2, C4orf33, USP45, TRMT9B, PPP1R1C, YIPF6, ZNF555, BLTP3B, PMEL, MERTK, CDC20B, EDNRB, DSCR4, NTN4, TMOD3, PROS1, VWA8, BLTP1, ENTPD3, RFC3, MOCS2,
C5orf15, SPATA9, PKIB, HNRNPH1, CFHR2, RNF212, CXCL8, ZCWPW2, GINS1, HOXD8, PDP2, DCAF12L2, C9orf78, HNRNPDL, OSTM1, BRIP1, MANEA, ANGEL2, USO1, ADAM23, C3orf38, MEX3A, CNN3, ZNF184, EPM2A,
CAMK2G, PCBD1, AMBN, NPY1R, OLFML1, GALNT13, CFAP65, ELAPOR2, ZRANB1, ACSL6, ZWINT, MTRNR2L4, EIF3E, KGD4, ZNF273, RBM11, IRF2BP2, LACC1, ZC3H8, FAM24A, MST1R, MMP12, CNOT10, LATS2, SORCS3,
MSR1, HHAT, C11orf97, RBL1, LEMD3, CTSV, CDADC1, ABCC9, GLRB, AIRIM, SPATA18, CYP4X1, SLCO1C1, HESX1, LTAP1, PRMT2, KRTAP9-9, VPS13A, DPP10, JAM2, SPARC, G6PC2, WDR37, ANKRD12, MND1,
TRIM36, DRAM2, KCNMB4, HAUS3, ZBTB34, ZNF75A, TMEM169, ATP11B, SLC26A7, ZCRB1, MAK16, GLT8D2, APOBEC4, ATRX, NLN, SNX3, ACSL5, MPDU1, TBC1D12, SLC12A8, SNX16, EVI2A, FAM161A, RETREG1, IL2,
ZNF850, WDR11, CFAP97, WDR89, SPA17, FAM217A, VIRMA, ANXA10, OR11A1, ENPP5, CCL2, TTF1, NDUFA9, CHCHD7, KRT10, MTX3, SPTBN1, HYOU1, ZC2HC1A, PLA2G4A, TRAPPC13, OLFM1, MGME1, CEP72, SLC7A2,
LRRC31, SLC30A10, ANKRD7, C9, FAM227A, AZIN1, GABRB2, FBXO48, GNB5, CATSPERT, CLDN8, ZCCHC10, HACD1, DMXL1, SASS6, FKRP, SMC6, TECRL, BEND2, CPE, MAP2K1, TRIML1, ZNF208, DTX3L, COXFA4,
CDK14, HMGXB4, KANK1, STXBP4, NCALD, DISC1, TOR1A, SYF2, RAB33B, MRI1, CIP2A, CHMP1B, MARF1, RD3, TIA1, ZNF382, VWC2, ALDH1L2, HPGDS, PTAR1, ADH7, CD1A, RHPN2, NTRK2, ZNF329,
AJUBA, NR3C1, SEC24A, NFE2L2, MIER3, C6orf120, GPR158, ZBTB1, NIPA1, PCDHB10, TTPAL, TMEM232, ATPSCKMT, FLT1, PANK3, GAB1, YIPF3, DPY19L1, C1orf52, WNT16, HSPA4, USP48, FERMT2, SLC46A1, NEK7,
ASAP2, OPRL1, KNL1, USP13, MAP4K5, COPB2, BRF1, B3GNT2, FAM76B, JUN, SEPTIN11, USP32, ARL13B, ATG4C, FAM133A, RETSAT, LRRC17, TTC14, HNRNPH3, TMEM237, ZNF711, KRT20, OSBPL9, SELENOT, TRIM33,
LPCAT2, VPS4B, ADORA2B, HERC4, VPS13C, NCEH1, FBXL5, PIWIL1, ASPH, TFB1M, SLC1A4, SLC12A5, GNGT1
